# Premature tooth loss

Organism: Homo sapiens
Source: DisGeNET, all sources
Class: Finding

Score 0.1 to 0.3 (25):
C1R, RUNX2, CDH11, CTSC, COL3A1, DKC1, ELANE, GFI1, GJA1, KRT14, LMNA, NOTCH2, TNFRSF11B, PLG, SRP54, TERC, TERT, TNFRSF11A, ZMPSTE24, TCIRG1, SEC23A, POLR3A, TINF2, RBM28, SH3PXD2B

UMLS: C0232513
